Congenital insensitivity to pain with severe intellectual disability ORPHA:453510
Homo sapiens, Enrichr library Orphanet Augmented 2021

Set type: genes associated with a disease
Resource: http://www.orphadata.org/

Genes (101):
MTCL1, FKBP10, OBSL1, TEAD2, POPDC3, SEMA6C, LLGL1, FSTL3, PTPRU, CTIF, LRRC20, STEAP3, FBXO17, ARHGEF17, LDLRAD3, RBFOX2, DAG1, MAPK12, KIF7, ZNF697, CMTM4, RUSC2, INPPL1, HOMER3, RAB3IL1,
MTSS2, ABL1, ALX3, ZNF629, ZBTB47, NDST1, COL7A1, FKBP9, LRP3, CASTOR2, GALNT2, SYDE1, KIF13A, ANKRD50, CUL7, AMOTL1, CERS1, NFE2L1, TSPAN9, TNNT1, MAST2, GPR176, EXTL3, PACSIN3, HDLBP,
LAMB2, WWC2, NLGN2, PLOD1, MEGF8, GRB10, NCKAP5L, C22orf23, CUEDC1, FZD2, ZNF768, TEAD4, COPG2, ATP2A1, PVR, MARVELD1, BAHCC1, ADGRA2, CLTCL1, POFUT1, SUGCT, ERCC2, CAP2, SHISA4, OCRL,
LAMC1, DZIP1L, GLIS2, ALDH4A1, RHOBTB1, B4GALT2, PLPPR2, UBFD1, MPP3, KCTD15, ARHGEF40, TEAD3, WDFY3, ARVCF, SLC12A4, GTF3C1, PYGL, PCOLCE2, SLC6A8, ARHGEF11, CDR2L, AP2A1, GPC1, VCL, MTOR,
ITGA7
